Organism: Homo sapiens
Source: miEAA, miRWalk GO mature

microRNAs (57):
hsa-let-7a-5p, hsa-let-7b-5p, hsa-miR-1-3p, hsa-miR-101-3p, hsa-miR-10a-5p, hsa-miR-1180-3p, hsa-miR-1226-3p, hsa-miR-124-3p, hsa-miR-125b-5p, hsa-miR-128-3p, hsa-miR-133a-3p, hsa-miR-141-3p, hsa-miR-143-3p, hsa-miR-148b-3p, hsa-miR-149-5p, hsa-miR-155-5p, hsa-miR-16-5p, hsa-miR-183-5p, hsa-miR-18a-3p, hsa-miR-192-5p, hsa-miR-193b-3p, hsa-miR-195-5p, hsa-miR-196a-5p, hsa-miR-200a-3p, hsa-miR-21-5p,
hsa-miR-210-3p, hsa-miR-215-5p, hsa-miR-218-5p, hsa-miR-22-3p, hsa-miR-221-3p, hsa-miR-24-3p, hsa-miR-26a-5p, hsa-miR-26b-5p, hsa-miR-29a-3p, hsa-miR-29b-3p, hsa-miR-29c-3p, hsa-miR-30b-5p, hsa-miR-31-5p, hsa-miR-32-5p, hsa-miR-335-5p, hsa-miR-340-5p, hsa-miR-34a-5p, hsa-miR-375-3p, hsa-miR-421, hsa-miR-423-5p, hsa-miR-484, hsa-miR-590-3p, hsa-miR-628-3p, hsa-miR-633, hsa-miR-7-5p,
hsa-miR-744-5p, hsa-miR-769-5p, hsa-miR-92a-3p, hsa-miR-92b-3p, hsa-miR-93-5p, hsa-miR-940, hsa-miR-99a-5p

microRNA set: GO0060325 face morphogenesis
